# RNA localization

Organism: Mus musculus
Source: Gene Ontology annotations
Aspect: biological process
Evidence codes: IEA electronic annotation; IMP mutant phenotype; ISO sequence orthology

A process in which RNA is transported to, or maintained in, a specific location.

Genes annotated directly (3):
- Igf2bp1 (insulin-like growth factor 2 mRNA binding protein 1): involved in, ISO; IEA
- Prpf6 (pre-mRNA splicing factor 6): acts upstream of or within, ISO
- Yy1 (YY1 transcription factor): acts upstream of or within, IMP PMID:21729784

Further genes annotated to more specific terms (126):
1700009N14Rik, A1cf, Alyref, Alyref2, Alyreffm1, Alyreffm10, Alyreffm3, Arc, Atm, Atr, Borcs5, Caprin1, Casc3, Cct2, Cct4, Chtop, Ckap5, Cpeb1, Ddx19a, Ddx25, Ddx39a, Ddx39b, Dkc1, Eif4a3, Eif4a3l1,
Eif4a3l2, Eif4e, Eny2, Fbl, Fmr1, Fubp3, Fxr1, Fxr2, Fyttd1, Gle1, Hnrnpa2b1, Hnrnpa3, Hnrnpu, Htt, Iws1, Kif5c, Kpnb1, Magoh, Magohb, Mapt, Mcm3ap, Mettl1, Mettl14, Mettl3, Mrpl18,
Ncbp1, Ncbp2, Ncbp3, Nop58, Nup107, Nup133, Nup153, Nup155, Nup160, Nup188, Nup214, Nup62, Nup62cl, Nup85, Nup88, Nup93, Nup98, Nxf1, Nxf2, Nxf3, Nxf7, Nxt1, Nxt2, Pabpn1, Pcid2,
Peg10, Phax, Pih1d1, Pnpt1, Poldip3, Pom121, Pom121l2, Qki, Rae1, Ran, Rasl2-9, Rbm15b, Rbm33, Rbm8a, Rftn1, Rftn2, Sarnp, Sem1, Sidt1, Sidt2, Slbp, Snupn, Srsf3, Ssb, Stau1,
Stau2, Tcp1, Tgfbr2, Thoc1, Thoc2, Thoc2l, Thoc3, Thoc5, Thoc6, Thoc7, Tomm20, Tomm20l, Tpr, Tst, Wrap53, Xpo1, Xpo5, Xpot, Ybx1, Ythdc1, Zc3h11a, Zc3h11d, Zfp36, Zfp36l1, Zfp385a,
Znhit6

Identifier: GO:0006403
Synonyms: establishment and maintenance of RNA localization; RNA localisation
Parent terms: is a macromolecule localization
Child terms with annotated genes: intracellular mRNA localization (11); snoRNA localization (4); establishment of RNA localization (110); telomerase RNA localization (1); RNA localization to nucleus (5); RNA localization to chromatin (1)
